Organism: Homo sapiens
Source: SynGO

Annotated genes (97):
- KCNN2 (potassium calcium-activated channel subfamily N member 2): PMID 25565979 (intacttissue, em, antibody); PMID 25565979 (intacttissue, em, antibody)
- ADRA2A (adrenoceptor alpha 2A): PMID 9596526 (intacttissue, em, antagonist, antibody)
- KCNA2 (potassium voltage-gated channel subfamily A member 2): PMID 14614103 (intacttissue, confocal, antibody)
- GABBR2 (gamma-aminobutyric acid type B receptor subunit 2): PMID 14657159 (intacttissue, em, generic, antibody)
- PCDH17 (protocadherin 17): PMID 23684785 (intacttissue, em, hires, wb, antibody)
- SLC6A9 (solute carrier family 6 member 9): PMID 15749988 (intacttissue, em, antibody)
- GRM5 (glutamate metabotropic receptor 5): PMID 8758956 (intacttissue, em, antibody)
- LPAR1 (lysophosphatidic acid receptor 1): PMID 25996636 (intacttissue, confocal, antibody)
- SLC6A6 (solute carrier family 6 member 6): PMID 17962336 (cultneuron, generic, patchclamp, knockout, antibody)
- GABRD (gamma-aminobutyric acid type A receptor subunit delta): PMID 16467523 (intacttissue, em, antibody); PMID 22213233 (intacttissue, em, antibody); PMID 14627650 (intacttissue, em, antibody)
- CSPG5 (chondroitin sulfate proteoglycan 5): PMID 10617623 (intacttissue, em, antibody)
- HTR7 (5-hydroxytryptamine receptor 7): PMID 16082681 (intacttissue, em, antibody)
- SLC1A7 (solute carrier family 1 member 7): PMID 23049999 (intacttissue, em, antibody)
- SLC6A8 (solute carrier family 6 member 8): PMID 20731764 (cultneuron, wffluo, antibody)
- SLITRK2 (SLIT and NTRK like family member 2): PMID 23345436 (intacttissue, wb, generic, antibody)
- GRM1 (glutamate metabotropic receptor 1): PMID 8104433 (intacttissue, em, antibody)
- OPRM1 (opioid receptor mu 1): PMID 11312309 (intacttissue, em, antibody)
- GPER1 (G protein-coupled estrogen receptor 1): PMID 26941383 (intacttissue, em, antibody)
- DRD1 (dopamine receptor D1): PMID 18340460 (intacttissue, em, antibody); PMID 27035941 (intacttissue, em, antibody)
- GABBR1 (gamma-aminobutyric acid type B receptor subunit 1): PMID 14657159 (intacttissue, em, antibody); PMID 15749345 (intacttissue, em, antibody)
- ITGB4 (integrin subunit beta 4): PMID 27518800 (cultneuron, confocal, antibody)
- ITGA5 (integrin subunit alpha 5): PMID 27518800 (cultneuron, confocal, antibody)
- ADRA2C (adrenoceptor alpha 2C): PMID 9552127 (intacttissue, em, antibody)
- PRRT1 (proline rich transmembrane protein 1): PMID 26660156 (intacttissue, cultneuron, confocal, wb, generic, antibody)
- GRIA1 (glutamate ionotropic receptor AMPA type subunit 1): PMID 16903873 (intacttissue, wb, generic, antibody)
- CANX (calnexin): PMID 23851254 (intacttissue, wb, ip, generic, antibody)
- FLRT3 (fibronectin leucine rich transmembrane protein 3): PMID 22405201 (intacttissue, cultneuron, nonneuron, confocal, wb, generic, overexpression, antibody)
- CACNA1H (calcium voltage-gated channel subunit alpha1 H): PMID 21358644 (intacttissue, em, antibody)
- CDH2 (cadherin 2): PMID 8909549 (intacttissue, em, ip, antibody)
- SLITRK3 (SLIT and NTRK like family member 3): PMID 22286174 (cultneuron, confocal, overexpression)
- HCN1 (hyperpolarization activated cyclic nucleotide gated potassium channel 1): PMID 21358644 (intacttissue, em, antibody)
- GRIK2 (glutamate ionotropic receptor kainate type subunit 2): PMID 27346345 (intacttissue, em, confocal, knockout, antibody)
- GRID1 (glutamate ionotropic receptor delta type subunit 1): PMID 31704028 (intacttissue, em, antibody)
- GRIK4 (glutamate ionotropic receptor kainate type subunit 4): PMID 12954862 (intacttissue, em, antibody)
- SLC8A3 (solute carrier family 8 member A3): PMID 16914199 (intacttissue, em, antibody)
- OPRK1 (opioid receptor kappa 1): PMID 11746715 (intacttissue, em, antibody)
- KCNC3 (potassium voltage-gated channel subfamily C member 3): PMID 20857303 (intacttissue, em, antibody)
- NRP2 (neuropilin 2): PMID 25143608 (intacttissue, confocal, antibody)
- HTR2A (5-hydroxytryptamine receptor 2A): PMID 12535944 (intacttissue, em, antibody)
- HTR3A (5-hydroxytryptamine receptor 3A): PMID 11876772 (intacttissue, em, antibody)
- ADORA2A (adenosine A2a receptor): PMID 16952160 (intacttissue, em, antibody)
- SLC8A1 (solute carrier family 8 member A1): PMID 16914199 (intacttissue, em, antibody)
- ADGRL3 (adhesion G protein-coupled receptor L3): PMID 30792275 (intacttissue, cultneuron, confocal, knockout, antibody)
- GRIA2 (glutamate ionotropic receptor AMPA type subunit 2): PMID 16903873 (intacttissue, wb, generic, antibody)
- ADGRB1 (adhesion G protein-coupled receptor B1): PMID 23595754 (cultneuron, confocal, wb, generic, overexpression, antibody)
- KCND2 (potassium voltage-gated channel subfamily D member 2): PMID 17122053 (intacttissue, em, antibody); PMID 17582333 (intacttissue, em, antibody)
- CADM1 (cell adhesion molecule 1): PMID 26687224 (intacttissue, cultneuron, em, hires, antibody)
- SLC6A1 (solute carrier family 6 member 1): PMID 24368619 (intacttissue, em, antibody)
- DRD2 (dopamine receptor D2): PMID 18340460 (intacttissue, em, antibody); PMID 27035941 (intacttissue, em, antibody)
- GABRB3 (gamma-aminobutyric acid type A receptor subunit beta3): PMID 21073549 (intacttissue, em, antibody)
- KCNC4 (potassium voltage-gated channel subfamily C member 4): PMID 15207333 (intacttissue, em, antibody); PMID 14614103 (intacttissue, confocal, antibody)
- ADRB2 (adrenoceptor beta 2): PMID 11441182 (intacttissue, confocal, ip, antibody)
- EPHB2 (EPH receptor B2): PMID 18410519 (intacttissue, em, wb, generic, antibody); PMID 30185604 (intacttissue, hires, generic, ip, antibody)
- GABRA5 (gamma-aminobutyric acid type A receptor subunit alpha5): PMID 16998906 (intacttissue, em, antibody)
- KCNC1 (potassium voltage-gated channel subfamily C member 1): PMID 14614103 (intacttissue, confocal, antibody)
- CLCN3 (Cl-/H+ antiporter 3): PMID 17046694 (intacttissue, cultneuron, em, confocal, wb, generic, ip, antibody)
- CDH9 (cadherin 9): PMID 21867881 (cultneuron, confocal, overexpression)
- SLC6A11 (solute carrier family 6 member 11): PMID 24368619 (intacttissue, em, antibody)
- ATP2B2 (ATPase plasma membrane Ca2+ transporting 2): PMID 17183553 (intacttissue, em, antibody)
- FXYD6 (FXYD domain containing ion transport regulator 6): PMID 24413018 (intacttissue, cultneuron, em, generic, wb, msms, generic, antibody)
- SLC1A1 (solute carrier family 1 member 1): PMID 11578819 (intacttissue, em, antibody)
- CHRNA7 (cholinergic receptor nicotinic alpha 7 subunit): PMID 24607281 (intacttissue, cultneuron, wb, generic, antibody); PMID 24607281 (intacttissue, wb, generic, antibody)
- DAGLA (diacylglycerol lipase alpha): PMID 23011134 (intacttissue, em, antibody)
- KCNA3 (potassium voltage-gated channel subfamily A member 3): PMID 14614103 (intacttissue, confocal, antibody)
- CHRM2 (cholinergic receptor muscarinic 2): PMID 8182478 (intacttissue, em, antibody)
- GRIA3 (glutamate ionotropic receptor AMPA type subunit 3): PMID 16903873 (intacttissue, wb, generic, antibody)
- PCDH8 (protocadherin 8): PMID 17988630 (cultneuron, confocal, antibody)
- LRRTM1 (leucine rich repeat transmembrane neuronal 1): PMID 19285470 (cultneuron, wffluo, overexpression)
- GRM3 (glutamate metabotropic receptor 3): PMID 11591452 (intacttissue, em, antibody)
- NRCAM (neuronal cell adhesion molecule): PMID 25143608 (intacttissue, confocal, antibody)
- KCNA4 (potassium voltage-gated channel subfamily A member 4): PMID 14615029 (intacttissue, em, antibody)
- ADRA1A (adrenoceptor alpha 1A): PMID 22588352 (intacttissue, em, antibody)
- CACNA1C (calcium voltage-gated channel subunit alpha1 C): PMID 18067152 (intacttissue, em, antibody)
- SLC1A6 (solute carrier family 1 member 6): PMID 9570792 (intacttissue, em, antibody)
- SLC6A4 (solute carrier family 6 member 4): PMID 10460242 (intacttissue, em, antibody)
- SLC8A2 (solute carrier family 8 member A2): PMID 16914199 (intacttissue, em, antibody)
- SLC6A3 (solute carrier family 6 member 3): PMID 8551328 (intacttissue, em, antibody)
- ITGA3 (integrin subunit alpha 3): PMID 27518800 (cultneuron, confocal, antibody)
- DRD4 (dopamine receptor D4): PMID 14519509 (intacttissue, em, antibody)
- ITGB1 (integrin subunit beta 1): PMID 22973009 (intacttissue, confocal, antibody)
- GRIK5 (glutamate ionotropic receptor kainate type subunit 5): PMID 16903873 (intacttissue, wb, generic, antibody)
- EPHA4 (EPH receptor A4): PMID 18410519 (intacttissue, em, wb, generic, antibody)
- CACNA1E (calcium voltage-gated channel subunit alpha1 E): PMID 23015445 (intacttissue, em, antibody)
- CACNG5 (calcium voltage-gated channel auxiliary subunit gamma 5): PMID 18817736 (intacttissue, cultneuron, confocal, wb, generic, ip, overexpression, antibody)
- NCAM1 (neural cell adhesion molecule 1): PMID 2592994 (intacttissue, em, antibody)
- KCNA1 (potassium voltage-gated channel subfamily A member 1): PMID 14614103 (intacttissue, confocal, antibody)
- STX4 (syntaxin 4): PMID 20434989 (intacttissue, em, antibody)
- ADORA1 (adenosine A1 receptor): PMID 16952160 (intacttissue, em, antibody)
- ADGRL2 (adhesion G protein-coupled receptor L2): PMID 28972101 (intacttissue, confocal, knockout)
- NTRK3 (neurotrophic receptor tyrosine kinase 3): PMID 21262467 (intacttissue, cultneuron, confocal, overexpression, antibody)
- CHRM1 (cholinergic receptor muscarinic 1): PMID 20335477 (intacttissue, em, antibody)
- KCNJ2 (potassium inwardly rectifying channel subfamily J member 2): PMID 18076085 (intacttissue, em, antibody)
- NRP1 (neuropilin 1): PMID 16540575 (cultneuron, confocal, antibody)
- ABHD6 (abhydrolase domain containing 6, acylglycerol lipase): PMID 20657592 (intacttissue, em, confocal, antibody)
- P2RX1 (purinergic receptor P2X 1): PMID 26801076 (intacttissue, wb, generic, antibody)
- CHRNA6 (cholinergic receptor nicotinic alpha 6 subunit): PMID 24607281 (intacttissue, wb, generic, antibody); PMID 24607281 (intacttissue, wb, generic, antibody)
- GABRE (gamma-aminobutyric acid type A receptor subunit epsilon): PMID 19625540 (intacttissue, em, antibody)

Synaptic term: integral component of postsynaptic membrane
GO term: GO:0099055
